yersinia
Homo sapiens, Harmonizome dataset GeneRIF Biological Term Annotations

Set type: biological term
Association: gene-biological term associations from literature-supported statements describing functions of genes
Measurement: association by literature curation

Genes (22):
- NOD2 (nucleotide binding oligomerization domain containing 2)
- CXCL8 (C-X-C motif chemokine ligand 8)
- HSPD1 (heat shock protein family D (Hsp60) member 1)
- LAT (linker for activation of T cells)
- PRKCA (protein kinase C alpha)
- LCP2 (lymphocyte cytosolic protein 2)
- PLCG1 (phospholipase C gamma 1)
- RIGI (RNA sensor RIG-I)
- RAC1 (Rac family small GTPase 1)
- IL1A (interleukin 1 alpha)
- IKBKB (inhibitor of nuclear factor kappa B kinase subunit beta)
- RIPK2 (receptor interacting serine/threonine kinase 2)
- MAP2K6 (mitogen-activated protein kinase kinase 6)
- AKT1 (AKT serine/threonine kinase 1)
- VEGFA (vascular endothelial growth factor A)
- OTUB1 (OTU deubiquitinase, ubiquitin aldehyde binding 1)
- RHOG (ras homolog family member G)
- MYD88 (MYD88 innate immune signal transduction adaptor)
- IFNG (interferon gamma)
- PRKCB (protein kinase C beta)
- CASP12 (caspase 12 (gene/pseudogene))
- LCK (LCK proto-oncogene, Src family tyrosine kinase)
